Organism: Sus scrofa
Source: Gene Ontology annotations
Aspect: biological process
Evidence codes: IEA electronic annotation

Genes annotated directly (1):
- CRB3 (crumbs cell polarity complex component 3): involved in, IEA

Further genes annotated to more specific terms (21):
ACTG1, CLDN1, CLDN9, DSG3, ESAM, FRMPD2, ILDR1, LSR, MARVELD3, MICALL2, MPDZ, MPP7, OCEL1, OCLN, PAK2, PATJ, PECAM1, POF1B, RAB13, RAMP2, TBCD

GO term: tight junction organization
A process that is carried out at the cellular level which results in the assembly, arrangement of constituent parts, or disassembly of a tight junction. A tight junction seals cells together in an epithelium in a way that prevents even small molecules from leaking from one side of the sheet to the other.
Identifier: GO:0120193
Synonyms: occluding cell junction organization; occluding junction organization
Parent terms: is a cell-cell junction organization
Child terms with annotated genes: tight junction assembly (21)
